# chromosome, telomeric region

Organism: Candida tropicalis MYA-3404
Source: Gene Ontology annotations
Aspect: cellular component
Evidence codes: IEA electronic annotation

The end of a linear chromosome, required for the integrity and maintenance of the end. A chromosome telomere usually includes a region of telomerase-encoded repeats the length of which rarely exceeds 20 bp each and that permits the formation of a telomeric loop (T-loop). The telomeric repeat region is usually preceded by a sub-telomeric region that is gene-poor but rich in repetitive elements. Some telomeres only consist of the latter part (for eg. D. melanogaster telomeres).

Genes annotated directly (2):
- CDC13 (Cdc13p): located in, IEA
- EST3 (telomerase subunit): located in, IEA

Further genes annotated to more specific terms (2):
STN1, TEN1

Identifier: GO:0000781
Parent terms: is a chromosomal region
Child terms with annotated genes: chromosome, telomeric repeat region (2)
